TG(20:2n6/18:1(9Z)/22:4(7Z,10Z,13Z,16Z))
Homo sapiens, Harmonizome dataset HMDB Metabolites of Enzymes

Link: http://www.hmdb.ca/metabolites/HMDB53398
Set type: metabolite
Association: protein-metabolite associations by manual literature curation
Measurement: association by literature curation

Genes (34):
- APOA1 (apolipoprotein A1)
- APOA4 (apolipoprotein A4)
- APOA5 (apolipoprotein A5)
- APOB (apolipoprotein B)
- APOC3 (apolipoprotein C3)
- APOE (apolipoprotein E)
- CD36 (CD36 molecule (CD36 blood group))
- CEL (carboxyl ester lipase)
- CES1 (carboxylesterase 1)
- CETP (cholesteryl ester transfer protein)
- CPT1A (carnitine palmitoyltransferase 1A)
- CPT1B (carnitine palmitoyltransferase 1B)
- CPT2 (carnitine palmitoyltransferase 2)
- DGAT1 (diacylglycerol O-acyltransferase 1)
- DGAT2 (diacylglycerol O-acyltransferase 2)
- LIPA (lipase A, lysosomal acid type)
- LIPC (lipase C, hepatic type)
- LIPE (lipase E, hormone sensitive type)
- LIPF (lipase F, gastric type)
- LIPG (lipase G, endothelial type)
- LPL (lipoprotein lipase)
- MGLL (monoglyceride lipase)
- MOGAT1 (monoacylglycerol O-acyltransferase 1)
- MOGAT2 (monoacylglycerol O-acyltransferase 2)
- MOGAT3 (monoacylglycerol O-acyltransferase 3)
- MTTP (microsomal triglyceride transfer protein)
- P4HB (prolyl 4-hydroxylase subunit beta)
- PLB1 (phospholipase B1)
- PNLIP (pancreatic lipase)
- PNLIPRP1 (pancreatic lipase related protein 1)
- PNLIPRP2 (pancreatic lipase related protein 2 (gene/pseudogene))
- PNPLA3 (patatin like domain 3, 1-acylglycerol-3-phosphate O-acyltransferase)
- PNPLA4 (patatin like domain 4, phospholipase and triacylglycerol lipase)
- SLC27A1 (solute carrier family 27 member 1)
